Transcription factor: TLX2 (T cell leukemia homeobox 2)
Species: Homo sapiens
Database: ChEA3 tissue library, lung
Content: genes co-expressed with the factor in samples of this tissue

Co-expressed genes (300):
NEUROG1, PHOX2B, PDC, NPS, DCT, ATOH7, IMPG2, ASS1P11, OTX2, RBP3, NEFM, PLPPR5, MYH6, UBTFL2, INSM2, AMER2, MAB21L1, AGL, RP11-846F4.14, RTN1, BARHL2, RXRG, EPHA8, ARHGAP36, RNASEH1P1,
POU3F4, GNB3, CTD-2012B7.1, PLA2G12B, RHBDL3, CAMKV, CACNG5, NSG2, CDHR1, SYP, MAGEA11, DACH2, CCDC177, UBTFL1, DNMT3L, ATP1A3, HPCA, MMD2, RP11-366M4.14, PAGE1, NEFH, CCDC144NL, AC096949.1, SLC38A5, UBTFL7,
CABP2, CBLN1, CITED1, DQX1, GPR62, SLC35F4, ISL2, CELF3, RP11-261B23.1, AC254952.1, GUCY2D, OTOP3, EGFLAM, BLMH, CNTFR, AC243790.1, NALF2, NTN3, CDH22, CCDC92B, ELSPBP1, PYY, TAFA4, EFS, GAGE12C,
GAGE12D, OIT3, ESRRG, NUDT11, HTR6, SCML2, CERS1, VAT1L, NEFL, TUBB, STMN1, MYC, TULP1, CCT7P2, ZBTB12, IGSF11, RGS9BP, KIRREL2, DDN, RBFOX1, GAP43, GABRQ, SALL1, PARP1, CHERP,
AIPL1, HSP90AB1, EFNB3, LHX4, SYN2, CKMT1B, DISP3, ENO1P4, HNRNPA1, KDM1A, LRFN1, SLC6A15, ANKRD13B, XPO5, GJA10, SCRT1, CHRND, SLC26A10P, EYA2, BEND4, PCBP4, GDF1, C1QTNF4, CPLX1, ARR3,
DUSP9, DLG4, PHF21B, ADCY1, SSBP3, RP11-344E13.1, SPSB4, LOC102724560, CDK8, UBTFL6, E2F3, TAL2, PABPN1, NPAS1, FBXO10, RRP1B, XPO4, NEPNP, IPO7P1, IGF2BP1, UBE2SP2, SMARCD1, DLL3, CENPV, NASP,
ZDHHC22, SMC1A, UTS2R, CADPS, WASF3, NXPH4, HMX1, CBX1, CACNA1F, IGSF21, CBX2, INA, INHBC, PODXL2, RPSAP53, FIGN, RP11-22B23.2, GPRIN1, BEX1, PTMS, PELI2, RNASEH1P2, AMER1, FBXO41, HDAC2,
TMEM198, CATSPERQ, CRMP1, CKMT1A, ADCYAP1R1, ELOVL2, FH, MEX3A, SLIT1, MPP2, ILF3, PPM1E, SCG3, CDC25A, POLA1, RD3, KLHL23, SULT4A1, KCNC1, C1QL4, CHAT, HRH3, GRIK3, GPSM2, GAREM2,
NSG1, KIFC1, ELAVL4, PDHA1, ARMC6, SNRPEP6, STMN2, FOXN4, CAD, PELP1, SLC22A8, FAM43B, NCBP2, KREMEN2, SLC10A4, MAST1, PLK1, WASF1, NUCLEOLIN, HOXC9, PRAME, TMEM132E, DTL, PHYHIPL, LINGO1,
AC024937.4, SNRPA, CCT3, MED25, LRFN2, MEIOB, MDC1, MARCKSL1, FBL, NXNL1, URB2, KRT18P6, NONO, KIF5A, FKBP4, UCK2, NUF2, BSN, NRG2, GTPBP3, PACSIN1, SCAMP5, CLN6, ADGRB2, TUBB2B,
PCARE, CYP4F27P, MSH2, TNPO2, HOXD13, POLD1, NAA30, RCC2, KCNK12, VARS2, IPO9, SEPHS1, UGT3A2, TMEM201, NME1-NME2, MCM2, GAL3ST3, BUB1B, NKAIN1, UBE2T, KCNH4, DAB1, HTATSF1, ESPL1, CRHR1,
FBXO5, DHX9, UNC13A, SLC22A17, CSPG5, TRAP1, MAGEA12, ZAR1, GSTM3P1, HMGN2, SMAD9, HOXC4, HCRTR2, ANP32A, GATA4, NUP133, EZH2, CBS, C1QL3, DLGAP3, TYMS, RPSAP22, CHRM4, HOXC5, LMO1
